Complement factor I (CFI)
Therapeutic Target Database, literature-reported target

Gene: CFI
Synonyms: IF; Complement factor I light chain; C3B/C4B inactivator
Class: Peptidase
EC number: EC 3.4.21.45
Function: Inhibits these pathways by cleaving three peptide bonds in the alpha-chain of C3b and two bonds in the alpha-chain of C4b thereby inactivating these proteins. Essential cofactors for these reactions include factor H and C4BP in the fluid phase and membrane cofactor protein/CD46 and CR1 on cell surfaces. The presence of these cofactors on healthy cells allows degradation of deposited C3b by CFI in order to prevent undesired complement activation, while in apoptotic cells or microbes, the absence of such cofactors leads to C3b-mediated complement activation and subsequent opsonization. Trypsin-like serine protease that plays an essential role in regulating the immune response by controlling all complement pathways.

Drugs by highest clinical status
Terminated: TP-20 (inhibitor)
